Organism: Homo sapiens
Source: Enrichr library Azimuth 2023
Set type: marker genes of a cell type
Resource: https://azimuth.hubmapconsortium.org/

Genes (9):
- ID3 (inhibitor of DNA binding 3)
- HLA-E (major histocompatibility complex, class I, E)
- ABCG2 (ATP binding cassette subfamily G member 2 (JR blood group))
- IFI27 (interferon alpha inducible protein 27)
- FLI1 (Fli-1 proto-oncogene, ETS transcription factor)
- EMCN (endomucin)
- XAF1 (XIAP associated factor 1)
- CLDN5 (claudin 5)
- LEF1 (lymphoid enhancer binding factor 1)

Gene set: Motor Cortex-cross-species cluster-Endothelial Cell
